# GROUP IIA SECRETORY PHOSPHOLIPASE A2 LEVELS IN INDIVIDUALS WITH ELEVATED HSCRP

Organism: Homo sapiens
Source: Enrichr library GWAS Catalog 2025
Set type: genes mapped to variants associated with a trait
Resource: https://www.ebi.ac.uk/gwas

Genes (9):
- ABCA8 (ATP binding cassette subfamily A member 8)
- OTUD3 (OTU deubiquitinase 3)
- PLA2G2A (phospholipase A2 group IIA)
- PLA2G2C (phospholipase A2 group IIC)
- PLA2G2D (phospholipase A2 group IID)
- PLA2G2E (phospholipase A2 group IIE)
- PLA2G2F (phospholipase A2 group IIF)
- PLA2G5 (phospholipase A2 group V)
- UBXN10 (UBX domain protein 10)
